microRNA set: GO0060009 sertoli cell development
Species: Mus musculus
Database: miEAA, miRWalk GO mature

microRNAs (4):
mmu-let-7b-5p, mmu-miR-124-3p, mmu-miR-145a-5p, mmu-miR-17-5p
